# doxorubicin

Organism: Homo sapiens
Source: DSigDB
Evidence: text mining of abstracts

Genes named with it (193):
- ABCA1: PMID 20554107, 22745335, 22393369, 21486680, 24737324, 21274754
- ABCC2 (ATP binding cassette subfamily C member 2): PMID 24337845, 24337845, 21206495, 22101388, 21679161, 22271208
- ABCC3: PMID 19883630, 23122817, 19732815, 20387234, 24900337, 20233511
- ABCG2: PMID 24535197, 24565910, 21799851, 21799851, 22436134, 23539627
- ACE: PMID 23349345, 24344038, 20058065, 24022426, 21656050, 24502693
- ACKR5: PMID 22108171, 21303454, 23676587, 19889873, 21816364, 24273256
- ACSM3: PMID 22717582, 20210346, 24467521, 20137116, 20418912, 21784858
- ADAM17: PMID 22202352, 23223331, 24702289, 22251546, 24263774, 23411955
- ADM: PMID 21434326, 21720013, 23889905, 24786471, 20596749, 22282250
- AFP: PMID 19937027, 23600748, 21856182, 21585698, 21058409, 21827573
- AKR1B1: PMID 21047168, 21566308, 20457137, 22081427, 23725146, 21837479
- ALB: PMID 21566308, 21449822, 20678033, 22515366, 22589048, 23069914
- ALDH1B1: PMID 20563255, 24008666, 23602898, 22012257, 23955388, 19897602
- APP: PMID 21548100, 21392579, 23291656, 22882004, 23337787, 22742660
- ASRGL1: PMID 20670681, 22911257, 20230577, 20016538, 21257510, 22906635
- ATM: PMID 22434045, 21869459, 20160490, 23178571, 21864489, 20876284
- ATN1: PMID 24172092, 20729912, 22546288, 20615981, 23097677, 22494888
- ATP1A3: PMID 21787819, 22318725, 21781495, 21781495, 20364298, 22615588
- ATP1B1: PMID 23568281, 21382960, 24565910, 23763603, 21491921, 21235729
- ATP8A2: PMID 21447405, 21406203, 21488101, 23973213, 20495142, 24764317
- ATR: PMID 21864706, 24700029, 22414726, 22550000, 24292814, 23096362
- AURKB: PMID 22024481, 23145120, 20730553, 20060717, 23489016, 20016538
- AURKC: PMID 23525475, 23525475, 23144294, 23144294, 21726628, 21726628
- BAX: PMID 24559687, 21729536, 23449449, 22532570, 22480684, 23590603
- BBC3: PMID 22069574, 24065225, 20023417, 23449449, 21709442, 23808769
- BCL2: PMID 22717582, 21189001, 20447425, 21428211, 22122583, 21671172
- BCL2L1: PMID 21093979, 23613425, 20820630, 22744233, 23965755, 20206379
- BCL6: PMID 21700526, 20498406, 23049957, 25054764, 21718130, 23986017
- BECN1: PMID 24102557, 24581239, 22102692, 24289588, 22301993, 24820971
- BRCA1: PMID 21945552, 20701364, 23376355, 20205718, 24680909, 21864706
- CASP3: PMID 23664809, 21984540, 20202194, 21629849, 24239681, 22172987
- CASP8: PMID 23457619, 22328080, 23647679, 20482316, 23525555, 21444791
- CASP9: PMID 21051834, 22328080, 23525555, 23674895, 24607876, 21295102
- CAV3: PMID 23369215, 22370641, 22370641, 20820979, 19609943, 19609943
- CBL: PMID 23533379, 23533379, 22563975, 21683069, 23219922, 21128112
- CBR1: PMID 22343424, 22343424, 22614280, 22614280, 22982121, 22982121
- CBX8: PMID 22456798, 24325555, 21434853, 20138246, 22393294, 24434424
- CCNB1 (cyclin B1): PMID 22532137, 20222868, 22950819, 21952947, 20112430, 22119783
- CD24: PMID 23852892, 20689763, 24577057, 22995296, 22642642, 21960110
- CD34: PMID 23664809, 20049927, 20579075, 20562926, 23578690, 20347138
- CD4: PMID 22293625, 23679263, 23578530, 22510767, 23092054, 21719780
- CD44: PMID 24494862, 21792314, 21371757, 24280260, 24130147, 22001557
- CD79A: PMID 23610041, 22260632, 20603585, 22259636, 24335377, 23907514
- CD8A: PMID 22293625, 24565056, 24917008, 23593363, 24915873, 23317257
- CDC123: PMID 20060717, 24681979, 24565519, 21851146, 24012683, 23336373
- CDH2: PMID 20005220, 22311705, 22954111, 20382121, 22110220, 24270410
- CDK1 (cyclin dependent kinase 1): PMID 20112430, 22536785, 21539811, 21490307, 24098799, 23471882
- CDK2 (cyclin dependent kinase 2): PMID 24532022, 24729464, 24870773, 24870773, 20424123, 21695458
- CDK4: PMID 22751436, 20424123, 22374332, 22675153, 20564188, 20124446
- CDKN2A: PMID 22024481, 22754337, 23411815, 23525475, 22622148, 22074005
- CDT1: PMID 24144228, 20337920, 21434326, 22338033, 22274587, 22101791
- CEBPZ (CCAAT enhancer binding protein zeta): PMID 20524084, 20479545, 22167655, 21940214, 21585177, 23456620
- CHEK1: PMID 20623183, 21512242, 23076878, 21779429, 24913980, 24244353
- CHEK2: PMID 20160490, 24211400, 22420423, 22420423, 23433042, 21556366
- CSF2 (colony stimulating factor 2): PMID 23544642, 20463938, 20306092, 20306092, 20941833, 20941833
- CSF3: PMID 21978702, 21832875, 24595405, 24595405, 22701493, 19693500
- CSH1: PMID 22236879, 24004877, 22424983, 21372222, 23573362, 23764045
- CYCS: PMID 22717582, 25066396, 20096298, 20457128, 20416058, 23220491
- CYGB: PMID 20877216, 22867862, 21348461, 22966413, 20836875, 23574017
- CYLD: PMID 23080514, 23850794, 22896773, 21652181, 21411194, 21986113
- CYP2B6: PMID 22867862, 22245954, 21290248, 20836875, 20836875, 20459744
- CYP2C8: PMID 22867862, 22000946, 21233252, 23683135, 22271208, 23201559
- CYREN: PMID 21158487, 23153219, 21838321, 21981945, 20202194, 21789726
- DAND5: PMID 21683812, 21684359, 23133636, 23160377, 20424123, 21029371
- DDR2: PMID 20039696, 21942498, 20307599, 23143078, 21131551, 24004877
- DDX53: PMID 24548481, 21468928, 24384838, 21780435, 21780435, 23009351
- DECR1: PMID 20705132, 22164376, 24506563, 22461640, 23210435, 24847866
- DES: PMID 24672946, 25009755, 21070307, 21671173, 22348821, 24612689
- DHFR: PMID 20856801, 24694946, 20514413, 23278683, 24102557, 24486195
- DNTT: PMID 22949597, 22328080, 23493403, 22876313, 20347138, 20603585
- DSC2: PMID 23483622, 21255482, 23036042, 24750608, 21598958, 25002258
- EGF: PMID 23684359, 21873163, 19662408, 23584895, 23032626, 19732814
- EGFR: PMID 23800742, 21241067, 21093979, 22350071, 22519893, 24825919
- ELF3: PMID 21130850, 24114765, 21878572, 22704597, 21619051, 22541076
- EPHB2 (EPH receptor B2): PMID 23216670, 22948710, 22648519, 22546288, 21216934, 21881167
- ERBB2: PMID 22542611, 22509306, 22385197, 23723124, 22296393, 24481998
- EREG: PMID 22142024, 23400797, 24743285, 23713046, 22152853, 22333602
- ESR1 (estrogen receptor 1): PMID 21485833, 21397505, 23417167, 20878674, 21717200, 23618950
- ETFB: PMID 23015160, 24132933, 22383033, 22383033, 21264541, 24631816
- F3: PMID 20857964, 21862329, 24040748, 23425155, 23802407, 20934215
- FANCC: PMID 24059026, 22811748, 20829329, 22690524, 23882737, 20740365
- FLT1: PMID 22392642, 23219326, 22668017, 22065082, 21443937, 19821819
- FLT4: PMID 20405912, 21171152, 22605575, 21332208, 23701318, 22904627
- FN1: PMID 21401362, 20489058, 24170542, 25046959, 21046178, 21385580
- FOXO3: PMID 20371612, 23514751, 22128155, 24327805, 21443467, 22107151
- GCK: PMID 21384554, 21042336, 24900200, 22649741, 22802261, 22802261
- GINS1: PMID 21584840, 22052253, 21799049, 22198116, 20470772, 21302303
- GPX1: PMID 20020285, 23808309, 22569233, 22610354, 23475371, 22791660
- GSTK1: PMID 21400027, 22573000, 21431478, 21402141, 21851097, 20460432
- H2AX: PMID 21869459, 22236879, 24316511, 22190700, 21566283, 23144294
- HBA1: PMID 21984540, 22362489, 21500556, 21455590, 20515941, 20490863
- HBB: PMID 19896999, 23142469, 20300979, 20820813, 23860204, 20623509
- HDAC2: PMID 24316511, 24316511, 21344396, 24972008, 23764045, 23764045
- HEBP1: PMID 24895528, 20175230, 23376355, 20512470, 21925486, 22279539
- HMOX1: PMID 20733275, 20733275, 21443895, 24728422, 22763982, 20175229
- HRAS (HRas proto-oncogene, GTPase): PMID 21444791, 21952947, 22014070, 22318725, 23211422, 23555992
- HSD17B1: PMID 22886526, 23049880, 22394107, 20979057, 21190702, 23438193
- HSPA5: PMID 22203419, 20473863, 20178102, 22701764, 22802018, 23318453
- HSPB2 (heat shock protein family B (small) member 2): PMID 20730553, 24307543, 24307543, 20363884, 22438470, 22438470
- HYCC1: PMID 23933933, 21703190, 24702289, 22251546, 23080077, 23352603
- IDE: PMID 21960132, 21960132, 22096483, 23771630, 24686014, 23248400
- IFNA17 (interferon alpha 17): PMID 21463985, 19880501, 23149703, 20184115, 21437166, 20299042
- IGFBP1: PMID 25040964, 24460314, 20145127, 20145127, 23508361, 20973552
- IL4: PMID 20638232, 21719780, 23636175, 21984150, 22767532, 22675377
- IL6: PMID 24195525, 22648519, 24742701, 24742701, 21083990, 21083990
- INHA: PMID 21620968, 22030453, 21711113, 21490746, 23930205, 20823558
- INS: PMID 21147221, 22244504, 20464642, 23022328, 21468584, 24083609
- IRF4: PMID 19821826, 19821826, 21700526, 21476144, 25054764, 21718130
- ISYNA1: PMID 21977869, 22903440, 24484915, 22080234, 24586096, 20374946
- KIT: PMID 21150863, 21621171, 20564079, 21431918, 21431918, 23107338
- LDHA: PMID 22117972, 21585177, 22888535, 22778516, 20443676, 22892843
- LYZ: PMID 23447082, 22213565, 22583128, 21557579, 24059026, 24003970
- MAP1LC3A: PMID 22049402, 24991836, 23827103, 24581239, 24024664, 24289588
- MAPK3: PMID 23681309, 22282250, 21516779, 24835245, 23877402, 23232767
- MCL1: PMID 22752851, 20023417, 21945433, 24030633, 24406249, 21430357
- MMP2: PMID 23932289, 23451830, 23451830, 24000121, 21624372, 22282250
- MMP9 (matrix metallopeptidase 9): PMID 24370567, 22516258, 23898080, 23750801, 23462961, 20023698
- MMVP1: PMID 21344396, 22319589, 20875681, 22940126, 24013665, 24867249
- MTOR: PMID 21757652, 20464642, 21843915, 22439671, 22378068, 23382028
- MUC16: PMID 21840849, 21945552, 23104722, 23198277, 20398040, 22240800
- MYC (MYC proto-oncogene, bHLH transcription factor): PMID 24719189, 22014048, 20596749, 20460382, 23233611, 24899685
- MYCN: PMID 20603237, 20691667, 22394107, 20424123, 21172879, 22323498
- NFKB1 (nuclear factor kappa B subunit 1): PMID 20624391, 20204271, 24134010, 23658895, 24065225, 24113181
- NFKB2: PMID 23193970, 23014738, 23337787, 21423660, 19649704, 22134636
- NFYA: PMID 21642992, 24107631, 21344396, 21518485, 20491776, 21781495
- NLRP2: PMID 24211400, 22161642, 22161642, 21080107, 20844986, 20872186
- NOC2L: PMID 22027594, 21435712, 22133237, 23357205, 23554151, 23701318
- NPHS1: PMID 20633534, 22699427, 24845233, 22952284, 21565142, 21625258
- NPHS2: PMID 21565142, 21354902, 21359962, 22582804, 21173542, 22036940
- NR4A1: PMID 22515366, 24062230, 19628570, 20732932, 23450278, 22610153
- NSG1: PMID 20817676, 20448671, 22082104, 21565979, 24532022, 24342076
- OPTN: PMID 23634882, 24029287, 23986882, 23480955, 24434424, 24329533
- PAK3: PMID 21642992, 20400976, 21726628, 24748121, 22193543, 23843871
- PARP2: PMID 23650496, 20656019, 22293659, 24811541, 21921080, 23808308
- PAX3: PMID 20424123, 21713761, 20382844, 19889619, 22773548, 23311706
- PCNA: PMID 22129752, 20877462, 23705792, 22082829, 21521417, 22950819
- PGP (phosphoglycolate phosphatase): PMID 21629849, 23471295, 22161073, 22392643, 23123740, 21937803
- PGR: PMID 23417167, 23032626, 20878674, 21719750, 23740447, 22526226
- PLXNA3: PMID 20846713, 24354985, 21029629, 23922696, 23307245, 20225211
- POLD4: PMID 20730553, 21320468, 21486680, 21553131, 22128155, 21168534
- PPARG: PMID 22098724, 22065082, 22952284, 21310569, 21423660, 23550025
- PR@: PMID 24460271, 20154502, 24777883, 22296393, 23818347, 21384541
- PRDX2: PMID 22850293, 22855011, 22234679, 23911960, 20583551, 22521242
- PRRT2: PMID 21756913, 20512658, 20934804, 21411502, 24492650, 24631115
- PTEN: PMID 23435381, 20646419, 23843848, 20979057, 20979057, 24113181
- PTK2B: PMID 20400976, 20400976, 24113181, 20043787, 23455548, 24327805
- RBP3 (retinol binding protein 3): PMID 20447425, 20736344, 21441950, 21441950, 22802261, 22480684
- REXO1L1P: PMID 24491677, 22212014, 20532186, 24228387, 20096337, 21204889
- RNASEH2A: PMID 22393293, 22405901, 22527657, 23029030, 19766599, 20457128
- ROCK1: PMID 20442777, 20299353, 20023698, 24687748, 20939432, 23598717
- ROS1: PMID 21406203, 22531856, 23800743, 24240979, 23436279, 20023417
- RPN2: PMID 21403446, 22901317, 23267919, 24403839, 24196076, 21487460
- SART3: PMID 22868505, 21880609, 23740447, 22152853, 20491776, 21756809
- SCARNA5: PMID 23241015, 20852354, 21609741, 22281424, 23932498, 23109877
- SERPINA1: PMID 21640195, 22441341, 22161812, 21834791, 22320227, 24535908
- SETD2: PMID 24726747, 21168458, 22217342, 21586227, 24361288, 24835245
- SH3PXD2A: PMID 20603585, 22679488, 21741827, 21638049, 20480225, 21325069
- SIRT1: PMID 23744058, 21921080, 24211423, 21527554, 23600198, 24952428
- SLC22A3 (solute carrier family 22 member 3): PMID 22486352, 20155460, 20596749, 23903006, 22846226, 23438193
- SLC25A16: PMID 24689244, 23969103, 23958784, 20127669, 21640149, 21683513
- SLC25A20: PMID 24893880, 19747854, 23163664, 21610145, 21557330, 22426099
- SLC26A1 (solute carrier family 26 member 1): PMID 20613985, 23523429, 23409163, 24460787, 21947872, 21947872
- SLC7A1: PMID 23808309, 22701237, 24013890, 22051850, 19889810, 24175309
- SMUG1: PMID 22761982, 20848227, 22695339, 22311581, 21308370, 20336454
- SOD1: PMID 21056614, 23098511, 23416365, 21977869, 20888207, 22022172
- SOX2: PMID 19913007, 20596749, 23903006, 24899685, 24577057, 24944491
- STAT3: PMID 23244668, 20209387, 21406185, 21131551, 20026083, 20026083
- TACR2: PMID 24209831, 21459800, 23097677, 22249030, 24858801, 20361077
- TAOK1: PMID 23274771, 23617546, 24065225, 22919419, 23250755, 21914061
- TAS2R62P: PMID 21945552, 22203755, 24211400, 21766209, 22157755, 20400521
- TAT: PMID 22420312, 23792465, 22682937, 23337327, 24969588, 25016656
- TCOF1 (treacle ribosome biogenesis factor 1): PMID 20161752, 21684146, 20505988, 20505988, 21864489, 21867613
- TGM2: PMID 19763620, 19763620, 22382681, 22382681, 21046178, 21046178
- THM: PMID 23111024, 23111024, 24403839, 21591443, 20551960, 23996733
- TIMM8A: PMID 22619306, 20175230, 24347074, 21884438, 21094049, 22419847
- TNF: PMID 24548481, 23544642, 23299796, 23299796, 24332050, 23044393
- TNFRSF10B: PMID 21609741, 23762301, 22244504, 21468584, 22815059, 23908588
- TNFRSF8 (TNF receptor superfamily member 8): PMID 20735433, 23065407, 23065407, 22612158, 21681970, 24023323
- TNFSF10: PMID 22456798, 23762301, 23457619, 24332050, 23142520, 21350763
- TOP2A (DNA topoisomerase II alpha): PMID 22441341, 22900902, 24808172, 20464479, 24106899, 21188112
- TP53: PMID 22894610, 22837160, 20624391, 20347026, 23416273, 24011472
- TP73: PMID 21093410, 21075072, 24030633, 24314664, 23856069, 20174822
- TRAF3: PMID 20346382, 20067811, 20067811, 23151901, 25020666, 23039213
- TRAPPC9: PMID 24090231, 21984540, 20172698, 24110637, 23178950, 22445255
- TSC1 (TSC complex subunit 1): PMID 22714713, 22910913, 22754337, 22764571, 22942701, 22658362
- TUBE1: PMID 22571485, 22319589, 24447372, 20008956, 23128467, 21646468
- TWIST1: PMID 23174411, 20621304, 23903006, 24675243, 20491776, 20585874
- USO1: PMID 24245114, 20384307, 20566070, 21649444, 24370849, 22704599
- VEGFA: PMID 21330328, 23451830, 24007428, 22668017, 22479438, 21465641
- VIM: PMID 22491400, 19898866, 25009755, 21182764, 24405590, 21070307
- WLS: PMID 24138210, 20137116, 20140020, 20583551, 23564482, 23165797
- XIAP: PMID 20811701, 21517265, 24064045, 19780956, 22338177, 20570929
- YWHAG: PMID 24715717, 20098429, 24536031, 22315133, 22532570, 22115752
